Organism: Homo sapiens
Source: Enrichr library BioPlex 2017
Set type: proteins that physically interact with the named protein or belong to its complex
Resource: http://bioplex.hms.harvard.edu/

Genes (22):
CCDC22 VPS33B TFDP1 COMMD10 COMMD1 MFAP3 COMMD2 VPS35L VPS29 COMMD5 COMMD4 COMMD9 COMMD8 COMMD7 E2F6 COMMD3 TM2D3 EMB KIF2B CCDC93 DENND10 VPS26C

Set: COMMD6
